Organism: Homo sapiens
Source: miEAA, GO Annotations indirect mature

microRNAs (2):
hsa-miR-92a-3p, hsa-miR-192-3p

microRNA set: regulation of urea metabolic process (GO:0034255)
